Structure: inferior olive
Species: Danio rerio
Database: Alliance of Genome Resources curated wild-type expression
Description: Hindbrain nucleus where climbing fibers originate. The neurons in the inferior olive are capable of prolonged oscillatory activity.  The inferior olive is called a precerebellar nucleus since virtually all of the efferent axons terminate in the cerebellum.
Identifier: ZFA:0000215
Parent terms: is a hindbrain nucleus; part of medulla oblongata
Aspect: zebrafish anatomy

Genes expressed here (13):
- pcdh17 (protocadherin 17): (Adult, RNA in situ) PMID:25612302
- dre-mir-153a (microRNA 153a): (Adult, RNA in situ) PMID:17711588
- grm3 (glutamate metabotropic receptor 3): (Larval:Protruding-mouth, RNA in situ) PMID:23047810; (Larval:Day 5, RNA in situ) PMID:23047810
- gfra1b (gdnf family receptor alpha 1b): (Adult, RNA in situ) PMID:20572899
- pou4f1 (POU class 4 homeobox 1): (Adult, RNA in situ) PMID:19371731; (Larval:Day 5, RNA in situ) PMID:32928905
- pcdh19 (protocadherin 19): (Adult, RNA in situ) PMID:25612302
- foxp2 (forkhead box P2): (Larval:Day 5, RNA in situ) PMID:32928905
- grm6a (glutamate metabotropic receptor 6a): (Larval:Day 5, RNA in situ) PMID:23047810
- auts2a (activator of transcription and developmental regulator AUTS2 a): (Juvenile:Days 30-44, RNA in situ) PMID:28626003
- grm5a (glutamate metabotropic receptor 5a): (Larval:Day 5, RNA in situ) PMID:23047810; (Adult, RNA in situ) PMID:23047810; 2 more
- kiss1ra (KISS1 receptor a): (Adult, immunohistochemistry) PMID:31471710
- slc17a6b (solute carrier family 17 member 6b): (Adult, RNA in situ) PMID:19371731
- gfra1a (gdnf family receptor alpha 1a): (Adult, RNA in situ) PMID:20572899
